GO term: glutamyl-tRNA reductase (NADP+) activity
Species: Arabidopsis thaliana
Database: Gene Ontology annotations
Description: Catalysis of the reaction: (S)-4-amino-5-oxopentanoate + NADP+ + tRNA(Glu) = L-glutamyl-tRNA(Glu) + H+ + NADPH.
Identifier: GO:0008883
Parent terms: is a oxidoreductase activity, acting on the aldehyde or oxo group of donors, NAD or NADP as acceptor; is a catalytic activity, acting on a tRNA
Aspect: molecular function
Evidence codes: IEA electronic annotation; TAS traceable author statement

Genes annotated directly (3):
- HEMA1 (Glutamyl-tRNA reductase family protein): enables, TAS PMID:10631248; IEA
- HEMA2 (Glutamyl-tRNA reductase family protein): enables, IEA
- HEMA3 (Glutamyl-tRNA reductase family protein): enables, IEA
